Organism: Macaca mulatta
Source: Gene Ontology annotations
Aspect: molecular function
Evidence codes: IBA biological aspect of ancestor; IEA electronic annotation

Genes annotated directly (3):
- SLC17A6 (solute carrier family 17 member 6): enables, IBA
- SLC17A7 (solute carrier family 17 member 7): enables, IBA
- SLC17A8 (solute carrier family 17 member 8): enables, IBA

Genes annotated directly: enables, IEA (11):
CPLX3 SLC22A1 SLC22A2 SLC22A3 SLC28A2 SLC29A2 SLC29A3 SLC29A4 SLC6A2 SLC6A3 SLC6A4

Further genes annotated to more specific terms (2):
SLC22A4, SLC18A3

GO term: neurotransmitter transmembrane transporter activity
Enables the directed movement of a neurotransmitter into, out of or within a cell, or between cells. Neurotransmitters are any chemical substance that is capable of transmitting (or inhibiting the transmission of) a nerve impulse from a neuron to another cell.
Identifier: GO:0005326
Parent terms: is a transmembrane transporter activity
Child terms with annotated genes: acetylcholine transmembrane transporter activity (4); neurotransmitter:sodium symporter activity (1)
